# NONMMUG044201

Organism: Mus musculus
Source: miEAA, NPInter mature

microRNAs (21):
- mmu-miR-1193-3p
- mmu-miR-141-3p
- mmu-miR-185-5p
- mmu-miR-186-5p
- mmu-miR-200a-3p
- mmu-miR-325-3p
- mmu-miR-335-5p
- mmu-miR-340-5p
- mmu-miR-344d-3p
- mmu-miR-344e-3p
- mmu-miR-3473a
- mmu-miR-370-3p
- mmu-miR-381-3p
- mmu-miR-410-3p
- mmu-miR-429-3p
- mmu-miR-493-3p
- mmu-miR-539-3p
- mmu-miR-682
- mmu-miR-802-5p
- mmu-miR-877-5p
- mmu-miR-882
